Organism: Homo sapiens
Source: Probes & Drugs

Targets (10):
- TBK1 (TANK binding kinase 1): biochemical pActivity 5.47
- PRKCD (protein kinase C delta): inhibitor; biochemical pActivity 5.69
- PIK3CD (phosphatidylinositol-4,5-bisphosphate 3-kinase catalytic subunit delta): inhibitor; biochemical pActivity 6.95
- PRKCQ (protein kinase C theta): inhibitor; biochemical pActivity 5.8
- PRKCG (protein kinase C gamma): biochemical pActivity 6.31
- DYNC1LI1 (dynein cytoplasmic 1 light intermediate chain 1): inhibitor; biochemical pActivity 5.73
- GSK3B (glycogen synthase kinase 3 beta): inhibitor; biochemical pActivity 6.22
- MYLK3 (myosin light chain kinase 3): inhibitor; biochemical pActivity 5.7
- PRKCB (protein kinase C beta): biochemical pActivity 6.31
- GSK3A (glycogen synthase kinase 3 alpha): inhibitor; biochemical pActivity 6.2

Compound: RO0317365-000
